# disulfide oxidoreductase activity

Organism: Gallus gallus
Source: Gene Ontology annotations
Aspect: molecular function
Evidence codes: IBA biological aspect of ancestor; IEA electronic annotation

Catalysis of the reaction: substrate with reduced sulfide groups = substrate with oxidized disulfide bonds.

Genes annotated directly (3):
- DNAJC10 (DnaJ heat shock protein family (Hsp40) member C10): enables, IEA
- ERO1B (endoplasmic reticulum oxidoreductase 1 beta): enables, IEA
- TMX4 (thioredoxin related transmembrane protein 4): enables, IBA

Further genes annotated to more specific terms (30):
- CCS (copper chaperone for superoxide dismutase)
- CHCHD4 (coiled-coil-helix-coiled-coil-helix domain containing 4)
- CLIC3 (chloride intracellular channel 3)
- COA6 (cytochrome c oxidase assembly factor 6)
- ERO1A (endoplasmic reticulum oxidoreductase 1 alpha)
- GFER (growth factor, augmenter of liver regeneration)
- GLRX (glutaredoxin)
- GLRX2 (glutaredoxin 2)
- GSR (glutathione-disulfide reductase)
- GSTO2 (glutathione S-transferase omega 2)
- LOC107049459 (thioredoxin-like protein 1)
- NXN (nucleoredoxin)
- P4HB (prolyl 4-hydroxylase subunit beta)
- PDIA2 (protein disulfide isomerase family A member 2)
- PDIA3 (protein disulfide isomerase family A member 3)
- PDIA4 (protein disulfide isomerase family A member 4)
- PDIA6 (protein disulfide isomerase family A member 6)
- QSOX1 (quiescin Q6 sulfhydryl oxidase 1)
- QSOX2 (quiescin sulfhydryl oxidase 2)
- SCO2 (SCO2, cytochrome c oxidase assembly protein)
- SELENOT (selenoprotein T)
- TMX3 (thioredoxin related transmembrane protein 3)
- TXN (thioredoxin)
- TXN2 (thioredoxin 2)
- TXNDC12 (thioredoxin domain containing 12)
- TXNDC17 (thioredoxin domain containing 17)
- TXNDC5 (thioredoxin domain containing 5)
- TXNRD1 (thioredoxin reductase 1)
- TXNRD2 (thioredoxin reductase 2)
- TXNRD3 (thioredoxin reductase 3)

Identifier: GO:0015036
Synonyms: disulphide oxidoreductase activity
Parent terms: is a oxidoreductase activity, acting on a sulfur group of donors
Child terms with annotated genes: protein-disulfide reductase activity (29); glutathione disulfide oxidoreductase activity (4); thiol oxidase activity (6)
